Organism: Homo sapiens
Source: Harmonizome dataset DGIdb Drug Targets 2026
Set type: drug
Association: protein-drug associations by data aggregation and curation
Measurement: association by data aggregation

Genes (16):
TUB TUBA1C TUBB2B TUBA3E TUBA3C TUBB4A TUBA4A TUBB3 TUBB6 TUBB8 TUBA1B TUBB4B TUBA1A TUBB2A TUBB1 TUBB

Set: BMS-275183
Link: https://dgidb.org/results?searchType=drug&searchTerms=BMS-275183
